Disease: metatropic dysplasia
Species: Mus musculus
Database: Alliance of Genome Resources disease annotations
Description: A spondyloepimetaphyseal dysplasia characterized by short limbs with limitation and enlargement of joints, usually severe and progressive kyphoscoliosis, severe platyspondyly, and severe metaphyseal enlargement that has material basis in heterozygous mutation in the TRPV4 gene on chromosome 12q24.11.
Identifier: DOID:0111514
Synonyms: metatrophic dysplasia; metatropic dwarfism; metatropic dysplasia 1; metatropic dysplasia type 1
Parent terms: is a autosomal dominant disease; is a spondyloepimetaphyseal dysplasia; is a Dwarfism
Evidence codes: IEA electronic annotation

Associated genes (1):
- Trpv4 (transient receptor potential cation channel, subfamily V, member 4): implicated via orthology, IEA based on TRPV4 (Hsa)
